Organism: Homo sapiens
Source: miEAA, miRTarBase mature

microRNAs (22):
- hsa-miR-10a-5p
- hsa-miR-139-5p
- hsa-miR-3199
- hsa-miR-365a-5p
- hsa-miR-365b-5p
- hsa-miR-3684
- hsa-miR-4438
- hsa-miR-4715-3p
- hsa-miR-4722-3p
- hsa-miR-4740-3p
- hsa-miR-4763-5p
- hsa-miR-4794
- hsa-miR-548v
- hsa-miR-582-5p
- hsa-miR-614
- hsa-miR-664a-5p
- hsa-miR-6720-3p
- hsa-miR-6727-3p
- hsa-miR-6778-3p
- hsa-miR-6872-3p
- hsa-miR-7151-3p
- hsa-miR-8052

microRNA set: C21orf59
